Organism: Homo sapiens
Source: ChEA3 tissue library, hematopoietic
Content: genes co-expressed with the factor in samples of this tissue

Co-expressed genes (300):
ZNF675, SHE, GLB1L3, SNRPD2P1, KCTD19, RERG, ADAM29, POPDC1, KIRREL3, IQANK1, ZSCAN2, Z97634.3, HNRNPH1, MOGAT3, SLC28A2, GBP7, RPL7P23, SLC29A4, RPL15P3, BHMT2, TCF23, LRRC74BNL, IGHMBP2, CTD-2207L17.1, ZNF699,
OR7E106P, ZNF92P1Y, GGT6, ATP1B4, NDUFB4P4, OFD1P3Y, ZNF843, RP11-468N14.11, P2RX5-TAX1BP3, AKR1D1, YWHAQP5, RP11-265D19.6, PRKN, CTC-352P4.1, GALNT9, SLC7A9, RP11-224P11.1, A1BG, USP9YP34, RP11-558F24.2, PCDHA5, ARHGEF4, KSR2, NPFFR1, CDKL3,
SAMD5, IGHV3-79, LIPI, TTC16, SEC14L1P1, IGHV3-30-2, ANKRD40, CLCN2, RPL7P6, CCDC27, SVOP, LRRC74B, RP11-100N21.1, TMPRSS11B, RP11-473P24.2, BNIP3P33, MRPS36P4, PTMAP5, CPT1C, FAHD1, RP11-463C14.1, ZNF320, ACER1, PRDM12, HMGB1P39,
LINC03042, TMEM191C, TBC1D32, HNRNPA1L3, CAPZA1, GSDME, H1-7, FNIP1, ARHGAP8, GALR1, RPL7P9, OTUD6A, SNRPCP9, PCDHGB8P, STAC2, MYT1L, MOBP, CHRNB4, GS1-531I17.2, LRRC8E, RP11-382D8.5, HEXD, ZNF45, OR10H2, OLAH,
C2orf92, SULT2A1, PRR27, CTD-2192J16.15, TMEM213, RP11-123C21.2, UGT8, CX3CL1, PLA2G4C, RABL2B, PDE4C, ASGR1, OR5BS1, RP11-617J18.1, APOC1P1, HAMP, LRRC37A11P, EXOC3L4, CCDC38, MACROD2, PRSS27, DRAXIN, RP11-252I14.2, SLC1A2, AC079250.1,
PTEN, GRAMD2A, TRPV3, RPL7P1, CMB9-22P13.1, VSTM2A, CTNNA2, ZNF969P, HAP1, LZIC, CA6, RP1-34L19.1, UBAP1L, BNIP3P32, CENPBD1P, MDM4, LRRC36, FBLN7, RP1-76C18.1, RP11-2I17.1, CATSPERB, ZNF724, CTC-543D15.1, GBP4, RPL21P119,
RPL12P7, RPL18AP7, C3orf70, RP11-260N14.1, TEX21P, ABCB5, KLB, RP11-355O1.7, VASH2, SYNPO2L, RPS3AP26, FUT2, RIMS2, ZDHHC8BP, SLC7A14, BNIP3P24, HRH4, GALNT16, PLXNA3, CTD-2542C24.3, FFAR2, FGD5P1, RP13-198D9.4, CYP3A43, MIDEAS,
TLK2, RPS3AP5, AC073065.3, CYP17A1, KLK11, RP1-296G17.3, CCDC40, FAM74A4, TACC2, CFTR, PSMG2, FBXL8, SYP, SRGAP3, DDX25, ZNF736, BNIP3P15, CNN2P4, BNIP3P37, TNNT2, XKR4, PPP3CA, DACT3, DGCR5, BNIP3P19,
LRRC37A5P, NPHP1, MIR9-1HG, RP11-484L7.1, LGI1, ZNF738, RP11-288E14.2, AC010287.1, TMEM130, RAB42, AMD1P4, LRRN4CL, METTL2B, CTD-2128F4.1, EEF1A1P6, RP11-15G8.1, TFAP4, SCRG1, LASP1NB, RP3-415N12.1, DIRAS2, KCNJ5, STRA6, CCDC24, AC080125.1,
LGSN, FFAR4, FBXW10, CA5A, CRIPTO3, MTND4P30, EEF1A1P13, HSCB, LARP7P2, RPS3AP6, CA14, SLC16A10, DENND2A, RP11-274M17.2, RSPH10B, RPL23AP65, SLC30A2, CDON, IPO5P1, CLDN19, PCDHGA8, CTC-281F24.3, ZFP42, PLXDC1, HADH,
DELEC1, MCMDC2, TBX4, RSPH10B2, KCNK3, AC016712.1, CDH17, CHST6, NIPAL1, LCTL, GRM6, ANP32E, AC008074.1, RP11-701I24.1, RP5-961K14.2, AC110926.4, NOTO, VPREB1, GRK5, ACTR3C, TAC4, HERC2P8, ART4, RO60, RP11-680E19.1,
ZNF570, ARF6, MYL6B, EML1, TSPAN10, EEF1A1P19, TTLL9, HSD17B13, TINAGL1, USHBP1, ZNF382, TERB1, ITIH5, MPLKIP, GRM4, ZNF684, RP11-16F15.2, HERC2P5, PABPC1L2A, FOXO1B, ST8SIA1, SYT17, DNAAF6, SSTR2, GIPR

Transcription factor: SOX4 (SRY-box transcription factor 4)
